Ppp6c
Mus musculus, miEAA, miRTarBase mature

microRNAs (2):
- mmu-miR-17-5p
- mmu-miR-324-3p
